Organism: Homo sapiens
Source: Harmonizome dataset COSMIC Cell Line Gene Mutation Profiles
Set type: cell line
Association: gene-cell line associations by mutation of gene in cell line
Measurement: gene mutation by data aggregation

Genes (2988):
NWD2, SMARCA2, TRPC1, COL10A1, DCLRE1A, PCDH12, GAL3ST3, EXOSC10, RBM3, NAA15, SENP5, SHROOM4, ZNF514, CYP11B1, DEFB115, FILIP1L, SACS, APP, EPRS1, OAS1, CENPN, MYH3, ATP2B3, FASTKD5, CDH23,
ZNF668, CATSPERG, PGBD5, WNT3A, DGKG, CSMD2, TTC21B, TAF6, SCEL, HCAR2, SYNRG, CRK, APBA2, FCN2, DOCK10, DUSP18, AHNAK, KCNF1, WDR18, CELA3B, FETUB, DNAH10, ABCC8, SPATA17, UBXN7,
GALR3, DIS3L2, EML2, FBXL19, MTOR, PLA2G3, ANK2, KCTD11, RBBP9, GRIN3B, MIER3, FAIM2, ZNF440, P2RX6, DOCK1, SLA2, ARF4, NLRC4, VWA3B, TFAM, SALL1, PRMT3, PCDHB6, CKB, ATMIN,
CCDC22, NRG3, POLRMT, ZNF418, NCOA2, SMG7, WDFY4, PIGA, TTLL10, BBS2, GIPR, CDCA2, ADAMTS14, GIMAP2, GPATCH1, PLEC, SYNE3, CTDSPL, NUP42, CPNE4, CBLL2, APLP1, RPL22, STRIP1, CA5A,
MSR1, ZNF292, RAP1GAP2, RUFY2, SYNGR2, RASEF, MRTFA, RNF182, PCSK6, MUC2, EVI2B, STXBP4, HSPA12A, CSMD3, HAND2, ARID1A, ZNF750, RS1, HERC5, OR2AK2, VPS13A, NLRP12, LRP1B, PREPL, MBTPS2,
ZFPM2, CRNKL1, CEL, KLB, DDIT4, SLC7A3, ULK1, PRRT1, HRH2, ARHGEF6, BTNL9, SP3, HERC1, ZNF775, TBC1D10B, ARHGAP12, PNRC2, EPS8L3, TFPI, TBX4, LDHAL6B, MC1R, MARF1, SPEN, RNF123,
STX3, CYP3A4, COL4A4, TMEM38A, DEPDC1B, ITPKC, SLC25A24, JMJD1C, P4HTM, DNAH9, MTMR6, POSTN, CEMIP2, ZDHHC15, CWC25, ITPKB, PGR, ARMC5, PCDH15, DENND5B, ETV3, PPWD1, ITGAL, GUCY1A1, LCN12,
CUL9, PLEKHH2, FOSL2, HSPG2, SENP8, SYCE2, ZNF197, WIPF3, GPATCH4, RAB13, RPS6KL1, ZC3H7B, SMARCC2, TBX22, PDLIM5, WSCD1, GAL3ST4, ARHGEF1, LRP2BP, CACNA1C, SPAG11B, PUSL1, TOR2A, PDE3A, SULF2,
ST8SIA5, PPAN-P2RY11, PANK2, PYCR1, FIG4, UBA52, MYO16, KIF15, SMURF1, UGT1A4, USP34, NXPE1, SMYD4, WDR3, CD7, GCK, USP16, ABCA7, LIG4, CCAR1, KRTAP4-6, PLAGL2, PIWIL1, SAMSN1, SOX7,
CELA2B, CACNA2D2, MCM10, KPTN, REEP4, CES2, YTHDF2, SLC25A47, TMPRSS6, INHBC, TUBB4B, GON4L, ITGAX, UBE2B, CNTN2, MYO1B, ACAP3, GRHL2, GALNT17, DCSTAMP, OR4A13P, NAPSA, RNF148, ABCC12, NOMO1,
WDR90, PCDH7, CCR6, UTS2R, CDH17, RNF31, A2M, BTN1A1, FSCN3, OR10H5, USP6, SMPD4, MYL12B, BBS7, GNG12, ATP1A3, HTR2C, CCDC134, GRID2, SIRPB2, JADE3, ANGPTL1, ZNF91, ADAMTS9, CLEC16A,
MYO5B, RHOH, BAALC, ST7L, CCNF, OGFRL1, ADAMTS20, SDHA, MPHOSPH9, FGFR3, POPDC2, TMEM184A, UBE2N, UTRN, UBC, RBM12B, CHD1, REV1, PPL, H1-4, ATP2A3, POLDIP3, MRGPRX3, LZTS1, ADGRL1,
GIT1, SPAG6, SENP1, FAM171A1, FBXO46, IGHMBP2, ZNF100, CNNM2, ADGRV1, SCCPDH, TBC1D5, COL6A2, RBPMS2, SLC25A35, ZNF451, CD2BP2, CDKL2, ARMC3, ZNF408, LRRC7, TPTE2, ENO4, RECQL5, VANGL1, CLP1,
GTPBP2, CDCA4, TSG101, SUPT3H, ELK1, UBR3, PTPN14, DNMT1, FTO, GAB3, BLTP2, DARS2, KEL, C2CD5, STING1, PPP2R2B, ZMYM4, RIMS2, TNS1, CACNA2D3, PCDHA5, IL38, SPTBN4, DPP6, GJA8,
NUP210L, OR2M4, UHRF1, THSD4, TERT, FBXL13, SLC26A5, TXLNA, LRP1, GOLGA1, CCDC88B, MROH2B, CTBP2, SGSM2, ABCA12, RBAK, MSANTD2, GNL1, WDR13, TBCD, AZU1, CCDC120, OR51J1, NIPBL, TRIM24,
OR2L3, LETM1, SMTNL1, ZSWIM8, REEP6, TNRC6A, ABHD8, TAS1R3, LTBP3, FSTL5, RABEP1, RAG2, NFKBIL1, SREK1, CCDC83, ZFP1, CCDC71, AFAP1L2, HAS1, ANKRD6, DACT1, PDIA5, ST6GALNAC4, FAM135A, STAC2,
FAM171B, EGFR, DUOX1, MSS51, IL20RA, SCGB1C1, TBX19, ANKRD20A4P, IL27RA, ZPR1, ACTG1, ABI1, RAB11FIP4, ECEL1, PHKG2, CFAP100, ALS2, C2, DYRK4, BIRC6, RXRA, CDC25B, SLC24A5, USP4, SPART,
FSIP2, GCNA, RABGAP1, RRBP1, CEP192, ZC3H6, PLIN3, IGF2R, MED24, CD1E, DMRTC2, GRHL1, DNAJC5B, ZNF496, PRMT6, BCL6, CADM2, ZNF365, COL8A1, MAPK12, ZNF322, MYO1D, MEP1A, P2RY11, TENM2,
KCNJ8, PLXNA3, PGGHG, NRAP, PROM1, FLCN, DDX52, MAP7D1, CHST9, ANK3, ASXL1, POFUT3, GALNT1, SALL2, SLC5A11, MGAT3, B3GNT4, ZNF423, TNKS, GRM4, BMP1, PRSS36, PIK3CG, AGO3, ZNF689,
ATG7, NIN, SLC36A1, KRT34, CCDC3, CEP85, PDCD4, KCNA10, TUB, GRIA1, TRARG1, DHRS1, LGI1, BCL11A, FANCA, ELP4, ST6GALNAC6, F8, FMN2, PRAMEF2, RYR3, LIM2, KCNA5, SCN1B, FGR,
NUP205, ANPEP, TMEM169, ZNF564, OR5I1, ZNF473, MORN4, TIMM44, CACNG5, PRKCH, MID1, AKAP8, MCTP2, NUCB2, MASP1, KRT2, SLC38A10, BRD8, PIGO, PEX6, ZNHIT1, ENPP7, SRL, SUN2, NSFL1C,
PRKCG, MAST1, CTDP1, FZR1, SLC45A4, ZNF148, ADD2, KIF26A, UBR1, MAP9, LGI3, ZNF157, GALNT9, CXCL1, POGK, FRMPD3, OR4C12, KIF9, SALL3, KANK2, RAB21, FRMD8, PHLPP1, ZNF34, MAGED2,
ST6GALNAC2, TRIM28, ATP5F1A, SCAMP4, GBX1, ODAD2, BLTP1, HINFP, YIPF2, ZNF213, KRTAP5-11, SI, RADIL, MAP2K3, KIAA0408, LILRB2, FERMT1, GCNT2, MYO15A, SIGLEC7, ANKFY1, PLIN4, AP5Z1, DTL, PLCD4,
H4C5, ZSCAN25, EHD2, ARHGAP45, OR4N5, COL18A1-AS1, MAP3K14, PHIP, ULK2, MEGF8, ROCK1, UBA1, PIGQ, TSNARE1, FAT1, SCOC, PARD6G, TSC2, HLA-C, CHPF, SLC49A4, AVEN, NUP210, CCDC18, HPCAL1,
TSHR, ZIK1, RCOR1, MAP3K20, CORO1B, KCNH5, LRPPRC, ATP6V1H, NOD2, BDH1, MKI67, CXCL11, NEU1, AMIGO3, GALNT2, RYR2, ZGPAT, CHM, TNKS2, EPHA6, EXTL3, ZC3H13, RARS2, ELAPOR2, PHACTR3,
PCSK2, TRIM2, DHX38, SPO11, PRDM2, USP42, POLR1A, TARBP1, OR2L2, PWWP2A, SYNJ1, ZNF407, WDR82, CTNND2, HEXIM1, ADAM19, UBXN6, LIG3, SYNPO2L, ITPRID2, DYNLRB2, DCTD, ESX1, INTS6L, NDUFA12,
ADA2, CTNNB1, LENG8, MNAT1, ZNF671, BCL11B, INSRR, PTK2, SSTR1, EPS8L2, LRP5, RREB1, SYAP1, MYO19, CHRD, BMP6, PLOD1, MTUS1, MUM1, PARN, ADGRG1, TRIM8, OGFOD2, IRAG1, IL17RA,
GUCY2F, PRKCE, ZNF746, PRG2, ZW10, FBXW10, CTRC, GSG1L, SRRM2, SLC14A2, GYS2, BAZ2B, RALGDS, KIAA1671, VIL1, NACA, EMC1, RP1L1, LDB3, OR1G1, ZNF778, IGSF10, MYT1L, NXF3, GPSM1,
ERCC5, SLC35F1, PANK4, GTF3C4, KCNA6, NT5M, CPED1, ANGEL1, AGER, GPR50, SIGLEC12, RELCH, SLC37A1, SEPTIN10, MAGED1, P3H3, ROBO1, TNN, DDHD1, ROBO2, PIAS3, ABCA4, CUL2, C3, YTHDF3,
ZNF433, LGI4, SPATA31D1, RNASEH2B, NLRP5, DENND1C, BFSP2, EIF3H, FLNC, TNPO3, MYO3A, GMDS, CEP95, BRD9, COL12A1, DAXX, DDX53, MMP25, MRPL22, CLIC5, COL15A1, RRAS, ZHX2, RPRM, VWF,
SLMAP, HSPD1, CEP57, MSH5, GPR20, PKD1L1, MST1, JMJD4, ZNF227, LINC00174, CTIF, RFLNB, EHMT2, TRIM40, AKAP1, MYCBPAP, NTM, COMMD9, SIGLEC5, PIK3R5, KIRREL2, VCAM1, DDX43, ASTL, AGMO,
CYP2D6, DCST1, PEX1, CEP170B, ADAM15, CPNE6, ADIPOQ, MST1R, COL19A1, MMS22L, TLR3, ANO4, TMEM109, ISYNA1, ZNF488, SLC38A1, TATDN1, MYH15, CARMIL3, PRRC2C, CNTN3, HS6ST1, FOXK1, PPARGC1A, NPLOC4,
FST, CDH20, CENPB, PSD3, MCM9, THAP3, LDLR, EPHX3, RIPK2, DCAF12L1, NCAPD2, CRYBG1, TLCD3B, DNAJB14, DUSP8, SMAD9, SLC27A4, ZNF394, HOOK2, CDK5R1, GUCY2D, LDLRAD3, TBC1D10A, IQGAP1, RHOQ,
ACCSL, DLG2, SREBF2, FOS, EFCAB6, GFPT1, TMPRSS11A, SHB, RASSF7, ZFP42, MLLT3, IRF9, TFCP2L1, NAV2, ARIH1, ZDBF2, ZNF701, GLI2, SLC22A3, RAI1, L1CAM, UBE3A, ADCY4, MARK2, WDR93,
KMT2A, EPG5, POLA1, UNC79, DNAH2, HAUS5, ZNF544, COL25A1, JMY, MRPS18A, ZNF462, ATAD3B, C1QA, ABCC9, GMPPB, H2BC3, LTF, ACACB, UBQLN1, RNF111, SH2D1A, IL21R, ANKRD30A, COG6, DRC1,
RIF1, TIMM8B, COBL, IRX6, RO60, PHC3, PKD1L2, TFB2M, TMX3, CCDC144A, SIDT1, MED6, FAM149B1, PRDM14, DNAJC25, HEXIM2, DCAF4L2, MYO5C, CLIC1, ACIN1, USHBP1, GOLGA3, PDF, SIRT6, ZNF526,
INO80, SYTL1, ASIC2, CEP43, NAP1L6P, GPR61, NEK2, DEFB121, GJA1, MLC1, SP110, RTL9, CLIP1, TRAFD1, RIMS1, KLHL1, MFSD6, GATM, XK, OR5P2, SLC22A4, OR14I1, FNDC3B, MUC19, BAHCC1,
MKX, ROR2, PDHX, LIMK2, MOV10, TRIM54, WASF1, PNISR, FRMD7, GPR173, TIAM2, TRIM50, DOCK9, DHFR2, STARD7, PTCD1, ACLY, HSPB9, GTF2F1, EWSR1, CPNE2, H1-6, AMFR, PCDHG@, TRRAP,
MORN1, TRIM46, GPS1, EDNRB, DNAJC11, ST3GAL6, FRMD4A, CRAT, GBP6, SHMT1, SLC34A2, CDH11, RFPL4B, CYSLTR1, DISP1, H2AC12, INHBA, APOB, ZNF3, ARHGAP22, CASD1, CBFB, PRKACA, CACNG7, FAM47C,
STAT1, TLL2, SLC12A4, CCDC107, GSR, RAPGEFL1, DNAH17, OR8H1, TAF1L, ARVCF, PLK3, PTCD2, SLC5A5, CDK13, KANSL1, SPATA31A1, METTL22, NHLRC4, CRYBG3, LCAT, NEIL2, COL11A1, AMBRA1, IQGAP3, KIF26B,
PROCA1, ITIH6, NRROS, CALN1, ALG10, KIAA0930, CEP350, NRG2, ZNF816, PRKAA2, HECW2, TRPS1, LRRK2, EIF4A3, OGT, ZNF707, CCDC17, GORASP1, ANO3, METTL4, PAQR6, ZBTB48, RAD18, CLUH, TDRD5,
RPP38, ADGRB3, POLG2, COLGALT1, CELF5, OR51S1, DLL1, HARS2, ALK, BRIP1, BRF1, MAST2, ANKRD12, FCSK, CCDC141, PYGB, IL7R, DYNLT3, IQGAP2, LRRC4, TMEM131, FIGN, FOSL1, ZKSCAN5, GALNT6,
SVEP1, B3GNT9, FRAS1, TUT1, SLC10A3, MTX2, CNGA4, GRIK3, EP300, SNCAIP, PCDHA1, SH3BP4, BOD1L1, CERCAM, STX11, TIGD4, SLC15A3, COL14A1, SNAPC4, SPNS3, CBX2, XPNPEP1, PCF11, INTS1, FOXR2,
SHC4, MYLIP, KRTAP21-1, CCDC73, EVC2, MUC5AC, ABCA3, ABCG8, AVPR2, SPTA1, NSMAF, RBCK1, CELSR1, MUC16, DSE, FLNB, TMC8, CSH2, FCHO1, FHIP2A, TMEM161A, SYTL2, ACAN, ANGPTL2, CENPT,
HARS1, FGD4, TTLL1, FAF2, DOCK2, SPAST, EIF3I, CYFIP1, FAM47A, GRM1, CLASP1, ZNF658, PLA2G4D, RGL3, PDS5B, PRR12, ABTB2, AFG3L2, ZNF780A, BMPER, FAT3, WDFY3, DMXL1, NWD1, PROX1,
FAP, DIP2B, ZBTB1, CLDN9, SMG5, CLCN2, ALKBH4, TARS1, DOCK6, RSAD1, ZNF385A, MTNR1B, ETHE1, DNASE1, VEGFB, IL16, ZNF502, PLD3, ECPAS, METTL3, CPNE7, SIRPA, LOXL2, TNNT2, KLF6,
ACTA1, ID4, PCDHGC4, ZNF541, LCT, SCN5A, SAMD4A, SOX5, ZNF587, BOC, REPIN1, MARCHF11, CARMIL1, BACE1, PADI3, PPP1R9A, CCDC88C, SYNE1, AP2A1, TMC2, SEMG2, ADAMTS17, PHEX, DENND5A, MTO1,
GIPC3, POLK, MPI, UFL1, CHST6, AGAP2, TRIM21, ZNF845, DDX49, CSMD1, SGSH, KMT2C, SLC44A3, PTPRM, PRR5, FREM1, DEF6, DYNC1H1, DNAH3, GATA3, NTSR1, ANKRD28, OR10H4, PLEKHA3, APOL1,
PIK3R4, FHOD3, SPANXC, ABHD13, PPRC1, EPB41L2, FREM3, KRT5, DENND3, MUCL3, OLIG1, EYS, SEC14L6, NID2, CDH12, SLC13A4, CCDC180, SH2D3A, NUTM2B, CHD4, DBN1, SLC26A6, FBXW11, KCNB2, COLQ,
CAPZA2, PAPLN, AHCTF1, KMT2E, NPPB, STRN4, IL2RG, SFN, LCN15, CALCRL, RNGTT, CDKN2AIP, TNFRSF10B, PCDHGA2, FGL1, MYO18B, ARHGAP24, MOGS, AK8, SH2D3C, SCAF8, UBTD1, KHSRP, NXF1, OR2T2,
TKTL1, SAMD9L, CEP131, FRMD4B, THADA, SLC44A4, MAPK15, PDK1, STYXL2, CDHR1, SIM1, HNF1A, ERBB4, ACTN1, ZFP30, CRX, PLEKHG2, F5, PMPCA, NSD2, FAM111B, MDN1, BRWD1, UBASH3A, PACS1,
ACP2, RBM26, OR6F1, EPHA3, TMEM45A, AAAS, ZFYVE26, LYST, KIR3DL2, RSPO4, GNAI2, PXDN, CDC37, MYH1, FLT1, TMEM87A, SLC9A3, PLXNA4, NAIP, RTTN, MUC5B, FAM91A1, TC2N, NBEAL1, DCX,
MGAT5, MMP17, DUS2, CREM, TAF3, GNA11, E2F7, PCDHGB6, BCL6B, ZNHIT2, KCNJ6, PNPLA7, GFRAL, FARP1, DIABLO, PPP6R2, HTT, DROSHA, PLXNB3, GLS, ZNF76, RAPGEF6, TRPM1, NDC80, BAG1,
FRYL, GDI1, SLC18A3, DNMT3A, TIMM50, KRT3, RNF40, DDX39B, KLHL35, RNF213, MGA, NOL4, MLLT10, KCTD8, TFDP3, FCRL3, SEZ6, TMEM168, WNK2, PRSS57, NDOR1, PTPRD, VPS52, PALM2AKAP2, PMEL,
ZNF101, UTP4, TGFBRAP1, PCSK5, UGGT2, SIK1, GPR176, TAF1D, LMNTD1, ZFYVE9, ZNF839, ABCB5, SNX16, UNC93A, ARHGAP35, INTS8, ATP11A, DOCK7, PACS2, SAMD4B, MTHFD1, FBLN1, CROCC, B3GALT2, ZNF549,
TBL3, EVPL, RORC, PPT2, DNAJC7, RETREG2, ZC3H18, RFPL1, EEF2K, NFKBIB, RIGI, ICA1, ANKFN1, CWC22, ELL2, NEK1, FZD7, SON, SECTM1, DNAH5, ZNF688, MERTK, MAPK7, NCOR2, SHPRH,
FANCI, TAOK1, LAS1L, SLCO1B7, FMOD, CCNY, RTN1, GSDMA, QSER1, PPFIBP1, MYBBP1A, TRPM2, SLITRK5, PLCH2, NPAT, SYNJ2, CYP11A1, IRGC, MYBPH, EPHA10, VPREB3, PKNOX2, BEST1, ZNF800, PTPRU,
CILP, TBC1D9, FOXN3, HADHA, LTBP4, NBEAL2, MAP4K2, HDAC2, APC, MPL, RNF25, ZNF254, EIF2A, KCNN3, DSN1, GATC, DST, CPN1, SLC23A1, LRRC15, GABRQ, PTPN22, MYO3B, SORL1, ABCC6,
BRAF, TOX2, CDKAL1, SMC3, POPDC3, PRDM7, GARRE1, DLK1, SLC1A3, OTOGL, PCED1B, CACNG4, COL18A1, CYP20A1, LTO1, SEC16B, FILIP1, NLK, MPP4, RHOT2, TMEM229B, PCDH17, CEP170, DCAF8L1, CFAP92,
VCP, TBC1D30, MSL2, DOP1B, MAGEC1, THRB, CD4, FEM1A, OTX1, KCNU1, RAPH1, TRPA1, AJUBA, PRR23B, RAD9B, TRIM22, COTL1, ISX, ISM2, TOB1, THSD1, DGAT1, PRPF3, SEZ6L2, WDR6,
GAS2L2, SFR1, CD300C, IL12RB2, ITGB5, MYO9A, ADRA2B, DCTN4, RBKS, QKI, EIF2AK4, CDC42BPG, MAP1A, PRKACB, WRAP73, SKIL, EPOR, B3GLCT, GLE1, PCDHA2, LRCH3, LIG1, RANBP2, SPIRE1, ZSCAN21,
CCDC8, SLC12A2, KLHL12, BLVRA, EPS8L1, TCHH, PTPRN2, ACOX3, TMBIM6, SLC4A3, KEAP1, SETBP1, WAPL, HMGA2, NPR2, GOLIM4, SERPINA12, USP24, SH3RF2, SLC9C1, GRIN2B, SPPL2A, TSPEAR, MED1, ABCG1,
TRMT1, KRT17P1, ADARB2, TGOLN2, FYCO1, STS, TLR9, SERPIND1, NMT1, ITGB4, TMEM63C, CTBS, OR10K1, TTN, ANKRD13B, ATP13A5, TCFL5, MAP3K11, B4GALNT4, ILF3, IGF1R, NT5E, AHNAK2, HTR6, GJA3,
CEACAM18, CLSTN3, EFCC1, SLC12A1, RAB3D, PTPN21, POF1B, MBD3L2, STT3B, GOLGA8IP, MEIS1, KCNH4, ZNF676, MMP7, DNAAF1, CDK17, CD177, HR, TTYH1, FGF14, TEX2, HAPLN3, SRSF11, NRM, MYOCD,
RAB4B, ZNF799, KLHL24, AXDND1, IMP3, AAK1, SKOR1, NOS1, INF2, ARHGAP20, RPS6KA3, MUC17, LRBA, SCAMP3, ASPHD1, NPTX1, PCCB, RHEBL1, NUBP2, SMG6, LAMA3, ARHGEF10, R3HDM2, ZNF772, SLC12A3,
DAGLA, TXLNB, MTFMT, STAG3, YIPF4, SEMA3E, THBS2, PEAR1, BTLA, MTCH2, SCN8A, FGFRL1, USH2A, PIP4P2, SUSD2, OR4N4, BAX, WWC1, MVK, CCDC102A, GPRASP1, ENSA, QRICH2, GNAL, CFAP65,
ZNF33A, WDTC1, PSME1, EP400, TAAR1, VPS35, GPT2, LILRA2, CC2D2B, SLC22A13, SRRD, LAX1, ZFP28, NADK, H4C11, IL12RB1, FNBP1, CCDC110, LAMB4, MTDH, RETSAT, COL6A6, TRERF1, ZNF274, RFWD3,
ZNF512B, UNC5D, CHUK, ZNF787, TMEM204, SLC43A2, ALOXE3, NCKAP1L, SPAG17, CES1, COL20A1, C1R, ZFHX4, FTH1P19, PCNX2, GDPD2, SYNGAP1, ABL1, MS4A14, PSMA6, COL6A1, ECE1, EBF3, SEC23A, KDM3A,
ZMYM2, JUP, CELSR3, SLC25A12, PNOC, GPR137B, NALCN, AIDA, TRIB3, PDE6A, EHHADH, JTB, SLITRK2, ZNF852, CEMP1, RCE1, VSIG4, ACD, IKBKE, STK11IP, PDE11A, ITCH, FN1, ZDHHC5, ATRN,
NT5C1B, NOTCH4, WFIKKN2, LANCL2, WDR97, DTHD1, DDX4, PXDNL, RGL1, CALR, MRPL24, TPTE, ARHGAP44, UNC5B, FBXL18, ZNF850, ACTL6B, MLYCD, PABPC3, NKX3-2, CEP104, SLC22A2, GAS2L1, GDAP1, CCN6,
TRIM7, LINGO2, SFXN2, PALB2, THEM5, EXOC3L4, CD79A, TLN2, FANCM, NFKB2, H2BC7, TJP2, AKAP7, CCR7, TYK2, HCN2, LILRA1, UHRF2, SLC39A10, SIRT1, COL4A2, RABEPK, BRD3, BRD1, ITGA4,
MNS1, CD164, GREB1, FAABTP, TXNDC15, KLHL42, CAPN6, CEP68, NT5DC2, GAB1, TENM4, NUB1, BTBD8, DENND4C, SPATA31D4, FXR2, TNFRSF8, IFT74, AGPAT5, AGAP7P, CARD10, ZC3H4, HSPA1L, ZNF142, RYR1,
EPS8, AGAP3, TSHZ1, S1PR2, PRTG, KLF5, DNAH8, PRRC2A, DDX12P, CYP4V2, BARD1, ZNF677, TRIM10, WSB1, CBLN3, SETD1A, CGN, RSPRY1, NIT2, TBC1D25, KIF13B, DHX34, RHOXF2, ZNF831, LGALS9,
SYT16, TTLL13, TSGA10, CASZ1, RIPOR3, PCM1, LRRC23, SSBP4, CTDSP2, HEPHL1, OSMR, ATP6V0A2, KMT2D, MGST1, AGTR2, PAOX, CHMP2A, NINL, ZNF808, OAS2, HLA-F, KRTAP10-5, OR1L8, PHLDB1, NR3C2,
TOPBP1, ADAMTS16, SLC4A10, CTU2, TMEM94, YPEL3, ACOX2, ACOT11, CCNT2, LRRIQ1, ADCK5, RNF145, RRP1B, KNDC1, LTB4R, ZXDC, PCLO, UBE3B, CACNA1D, ZNF703, SOWAHA, MYO7A, CNTNAP5, CD22, CASP4,
SLFN11, ALG6, NTNG1, MDH1, RUBCN, RTN4, CEP83, ZZEF1, CLTA, GK5, GPR132, TTL, ABHD2, ATXN2, CFHR2, PLAU, MFSD6L, C5AR1, CA14, NR4A2, GPR39, BNIP2, DNLZ, PARD3B, MTA2,
GTF3C1, ZNF687, THRA, TENT2, TMEM116, THOC5, KAT5, MSI1, TMEM132D, RPS6KA5, E2F8, TM2D3, SLC26A8, ITGA9, PTPRF, EOMES, MYBPC1, WNK3, RARB, GMPS, SLC61A1, RGL2, TCF25, CYP2C9, CDH7,
FBN2, DMD, BCLAF1, TMLHE, METTL5, DMPK, MYBL2, NECAP1, CTSZ, ATXN2L, DLL3, ADCY5, IL31RA, RASD2, FBF1, OVCH1, PGBD1, SLC12A5, SYMPK, TAP1, TBCK, MRPS16, ZDHHC1, PYGL, DCST2,
NAV3, NKD2, CNKSR2, VPS37C, TECPR2, ADSS1, DNAAF2, RHBDF1, ISLR2, PKP2, RANBP3L, PEBP4, ADGRF5, TMPRSS7, H6PD, RB1CC1, IL36R, CCR3, ZNF684, ZEB2, CYP2R1, DCHS1, FUT5, TMEM89, BAIAP3,
CHST11, LPAR6, NLRC3, ABI3BP, AQR, AHCY, CDH24, ZBTB4, IFNAR2, RGS22, NELL1, DCAF4, TBCCD1, RBM10, HIPK2, PGLYRP2, TFE3, NEB, ZNF721, TEX14, TRAIP, SYN3, MED12L, ADAMTS19, CADPS2,
TYW1, PHETA1, HDAC4, RNF180, MEGF9, MDGA1, SLC18A2, RPL21P44, OR2A5, ACE, GOLGA4, GUCY2C, DUSP26, RIC1, ZMIZ1, TNRC6C, TAS1R1, REXO1, EEF1A2, PANX1, ZNF638, PTEN, DYNC2H1, SMPD3, IGFBP2,
RNF11, CDC25A, TBX20, OMG, XYLB, ZNF251, NAIF1, KIF11, STARD13, MYSM1, ZFAND4, MMACHC, WLS, FCRL5, FCGR3B, CDK5R2, ZNF317, TBC1D26, HPS4, CNPY4, HCAR3, TOGARAM1, HDAC9, CACNB4, DISP3,
DPYSL2, TG, PROC, LEPROT, STK38L, CDC20, PCDHB4, MAP3K15, UCP3, ZNF835, GSTM1, AP3D1, JKAMP, TMEM132E, MORC1, EXOSC7, TXNDC16, PPAN, SSH1, MUC12, DKC1, TMEM200C, PATZ1, ZNF234, ARID1B,
CES3, PPP1R3C, ADAMTS3, SCLT1, ACHE, GRIK5, SLC4A9, SLC43A1, PLOD3, HIP1R, ATL3, OR7C2, MECP2, VAV2, ZNF713, SLC30A2, TRIM58, N4BP3, RPL5, AUTS2, IL1RAPL2, SLC25A41, NUP98, TXNDC2, STAU2,
PASK, PSMB10, DIRAS2, HPS6, ANKS1B, GOLPH3L, HEXD, OR6K2, NXPE3, SPTB, VPS16, CAPN5, ZNF207, OMD, ZNF653, SLC29A2, GUF1, P2RX3, TMF1, DENND4B, PCDHA3, MIER1, KRT28, HMCN1, NAE1,
SERPINH1, NLRP3, LARP4, ARFGAP1, LSM14B, ZNRF4, RGS12, B3GALT5, SMARCB1, RAD51D, NOTCH2NLA, OLFML2B, CDH19, FOXG1, SORBS2, GPANK1, GBP2, MCF2L2, PLD2, UBE2D2, ABCC1, SNX18, CCDC149, NAB2, IKBIP,
ALG3, ODC1, BEX4, ARHGEF16, PI4KA, HRNR, MARK4, CTBP1, RUFY3, KRT79, DMRT2, MCMDC2, DAGLB, GJB4, SUN1, PIGZ, SH3BP2, TLN1, ARHGAP32, TRPV3, ZFHX2, ACTRT2, HDC, WASF3, MAP3K4,
RPTOR, ELOA, CHKB, PCDHGA7, PHF20L1, LMTK2, GRM2, NPAS3, DSTYK, CPAMD8, ZNF782, EPB41, CCDC144CP, C1QL1, SIPA1L3, B4GALT6, SNX30, SHROOM3, TP63, ARHGAP27, NR1H4, VWA8, ZYG11A, KDM1B, OR4M1,
ERVW-1, PA2G4, STAT5A, CRTC1, FLNA, TMEM164, IFT172, AGO1, DLGAP4, NUP214, AKAP12, NIPAL2, SLC24A2, SGSM3, HS1BP3, NUP93, ST8SIA6, CAPN3, SFMBT2, ZGLP1, JARID2, SGO2, NKAIN4, WDR87, LRRC8A,
DIS3, RNF133, ITGBL1, TIMP3, PGLS, SLC32A1, CCNL1, ERP44, MVP, LRRFIP2, RHAG, WDR24, ATG2B, TRAPPC9, SAMD8, SLC22A14, ERCC6, PLK2, KIF20B, ZCCHC12, CCDC93, ZNF92, LYPLA1, POLR3A, DOT1L,
NTPCR, BRD2, CHD7, ATN1, DPYSL4, NELFCD, GNS, EMB, STAT5B, SLFN5, HIVEP3, POLG, POMT1, ZNF267, TNFRSF21, FAM193B, POPDC1, SEC24A, GJB3, LRRC24, MAGI3, SBF1, PABPN1, TBC1D9B, OPRK1,
PTCHD3, STK17A, DNAJC3, TIE1, TRIM47, DMXL2, MIOX, ELOA2, DSP, OLFML2A, RASSF5, COL9A3, CORIN, NPM2, RFX1, CRB1, NRCAM, GRN, CPSF1, CENPI, CUL1, SALL4, BLZF1, PRR14L, TLR8,
DEPDC7, E2F2, MYH9, DMGDH, PCOLCE, MLKL, CDH9, MGRN1, ANKRD30B, XRN2, ATP10D, LRP2, PRDM12, TCEAL6, POLR1G, OBSCN, COL4A6, ZER1, PRR5-ARHGAP8, NCAN, IRAK3, MUC4, FOXM1, ZNF208, RP2,
RMND1, OR52K1, KCNQ2, PRRC2B, SGO1, ZC3H14, USP35, MOCOS, ESF1, WDR11, ZNF124, EPB41L3, KAT7, PRPF40A, MEI1, FAM133B, ASAP3, PRPF8, FAM47B, MTCL2, ZSCAN31, CACNA1A, DTX2, ZBTB7A, SLC6A4,
SCNN1B, SLITRK6, ZNF528, RELB, COQ9, USP6NL, NPY2R, BCCIP, SPTLC3, FYB1, PRKD2, CHD9, GABRB1, ZBTB34, KLHL23, SYN2, PABPC4, ZBTB7B, UPB1, ALDH1L1, SEC24C, ZCWPW1, SIK3, BNC2, SVOPL,
FUT3, CCT8L2, CIAO2A, ABHD1, TM9SF2, CPB2, EIF3A, KLHDC7A, MIB2, UACA, IFRD2, STAG2, ST18, HAO2, GBP4, DET1, PHC1P1, PRR23C, PRKX, MDGA2, EVA1A, NEMP1, NIPAL3, ACTL8, H3C3,
FOXRED2, HORMAD1, MYH4, ZNF563, PCDHA13, DNHD1, UEVLD, OR2T11, CASTOR1, SLC71A2, LTV1, BSN, EPB41L1, DCP2, RPAP3, TONSL, SIDT2, CIC, ZMYND8, SACK1F, ARHGEF40, STARD3, MRPL20, NCAPH, SIGLEC10,
ITGA1, RTF2, ERCC3, SKIC3, FAM120C, ATP2A1, SSX6P, ITGAD, TRANK1, TOP3B, TAS2R5, PPIG, FGF21, AP3B1, KIAA0825, OR5AP2, CA7, QTMAN, HPS3, HEATR5B, RAP1GAP, CANX, GYG2, TET1, PMS2,
CASK, GPI, SIN3A, TSPAN13, HERC2, MYB, PLEKHA1, GAD1, NFKBID, ERC2, NUTM2D, ALB, EVC, SLC25A25, RAI14, GRK6, SOS2, FBXL3, EIF3E, TNFAIP2, MAGI1, SLC1A2, PLXNB2, PREX2, FXR1,
UNC13A, NEK8, NEFM, MAN2B2, CCDC144BP, DNM1, ANAPC1, FLII, LAMA2, NIPA2, TNNT3, ETV4, DCLRE1C, STARD9, CFAP46, USP49, SNRNP25, ICOSLG, GEMIN4, NBN, MYCBP2, CTC1, NR0B1, TREX1, RNASEH2A,
SLC17A7, USP9X, XIRP2, SPSB4, PEPD, CR1, ARRDC5, ARFGEF2, ARHGAP21, PCDHB1, NFATC1, RTL6, ABTB3, SGCG, MRC2, ZNF605, PRAMEF1, AHI1, SELL, FEZ1, KRTAP1-4, MCOLN3, IPO9, DICER1, ATP9B,
KIF1B, SOS1, AKNA, ABCC11, MPO, KLHL7, UFD1, MXRA5, ZFC3H1, CTTNBP2, AIF1, SLC16A7, BRPF1, FBXW7, EFCAB5, TATDN2, LILRA5, ZNF644, XPO4, KCNJ12, KRT6A, SEMA4D, MLF2, SEMA4G, PRDM15,
INTS4, MFHAS1, MSTO1, DSC3, ZNF792, YEATS4, ADGRB2, CPXCR1, AMN1, IGSF5, EXTL1, FANCF, LGALS3BP, ARHGAP28, HOMEZ, NEFL, COL5A1, PTGR3, CBFA2T2, GATAD2A, OR5AR1, DIAPH3, XRRA1, GLOD5, EML6,
SPRN, PARG, FANCD2, SERP2, CXXC5, KAT2B, AMER1, MAU2, GDF7, CLEC3B, CHAMP1, TPRA1, PCDHA4, ATG9A, SLC17A5, MLST8, DCUN1D3, KLHL17, IQSEC1, PROM2, DDX24, UGT2B28, SYNE2, PTPRK, SFRP5,
CMBL, ADAMTS5, SCN4A, CDR2, FOXO4, TANC1, ZBTB45, ADRA2A, KASH5, PDXDC2P-NPIPB14P, OR1N1, A2ML1, MS4A8, IRX2, DDX60L, DENND2B, LRRTM1, MBOAT2, SCYL2, FAU, COPA, FNTA, HRH3, TAS2R3, CAMSAP1,
LYAR, LAMA1, POLD1, SDK2, IL18RAP, MGP, DPH2, PRMT1, CLTCL1, PLD1, FGF12, TTLL9, GCN1, POU4F1, RPL11, RBBP6, GOSR2, DNAH1, ARHGEF11, REV3L, USP47, GLRX3, STRADB, ADAMTS13, C3AR1,
ZNF280C, ACTR8, MLH3, CALCA, MRPL14, CPSF4L, CCDC127, PNLIP, OPLAH, AUP1, TM6SF2, PGM2L1, NKAIN1, DIP2C, RELN, ZHX1, SEC31B, SPSB1, CD79B, SUPT5H, SRPK3, DVL1, ADGRE4P, MAP4K3, PHYHD1,
TRPC5, MYOM2, RIN2, SCNN1D, SLC12A9, PTPRG, SRPK2, ASH1L, HYAL1, CORO6, CYP11B2, PKHD1L1, NBEA, RSPH6A, RHPN1, CCDC158, RASGRP1, MTIF2, TRIM49C, RALGAPA2, TTC7B, RPL13, MAPK11, ZNF540, PPP1R3A,
COL6A3, CFAP70, DNM1L, CCNYL2, UNC80, TMEM176A, TKT, ITPR3, GTSF1L, ARHGAP8, OR51A7, RNF144A, HAL, CHD8, LMO7, PLCXD3, ADAMTS12, VAMP2, SDK1, CELSR2, CALML5, CC2D2A, CCDC116, TSR1, FLVCR2,
TCF7L2, MDC1, TUBA3D, ERG, KCNK1, SELENON, ADPRHL1, PPARGC1B, LAMB2, ZNF84, KDM4A, DCTN6, PCDHA7, CMIP, CCDC125, STX5, CLPX, CCDC24, GUSB, ZSCAN4, TET3, FGD6, HSPA9, UGT2A3, LRRN2,
MME, KLF8, ARMC8, NTRK1, CFB, ADCY8, AFAP1, COQ8A, EPHB6, CASS4, ZCCHC17, PPP1R18, HBA2, IRX1, PRPF6, SYNM, MAP3K12, BPIFB6, PPP6R1, MADD, BAZ1A, TFF2, PDE4A, MAN1B1, SBNO2,
HES1, SLF1, HMG20B, EIF2B5, SETDB1, PRKDC, EPHA8, ZNF177, CNTNAP4, FNDC8, IGHV1OR21-1, MYO1F, EGF, LRFN1, CEP120, GPR37, SAE1, MYH7B, TPX2, PLA2R1, EML4, CHRNG, CDHR3, TMC3, MAOA,
TUBB8, GFRA3, PCDH19, ABCD1, PLEKHA5, EML3, ALDH16A1, RSPO1, H3-3A, SLC5A2, CD80, PLVAP, SLC66A1, PLCB3, CD300LF, ITGAV, PIGB, DDX19A, OPRM1, RHPN2, OTOG, RORA, SPIRE2, ATR, DOCK5,
CXCL12, COL7A1, CDNF, PTPRC, EPDR1, ZFHX3, RIPOR2, MIER2, GLYR1, DISP2, ABCA13, NBPF10, SHE, SMARCA5, CPA3, CNOT3, MYORG, SHMT2, P2RX4, EDC4, ZNF763, TRAF1, KIF7, LNX1, CASKIN1,
SUSD1, PLXNB1, SLC25A48, KIAA1549, HCRTR2, ICAM3, MAP4K5, LMNA, RXRG, ADGRE2, TMEM39A, ANKRD52, ZNF708, CREBBP, LIPJ, SCARA5, MYOM1, NTN5, NOTCH3, DDX1, NRIP2, F13B, ZNF740, RPL10L, NDRG3,
PWP2, FASN, KPRP, RNF43, PANX2, SLC37A4, CHRM2, WWP2, THSD7A, CEP295, PKLR, CYP4F8, KDM5A, RPS6KB2, GTF3C5, RAB40C, ZNF211, PLEKHG3, MATN4, PLEKHG5, HSD17B14, IRGQ, CNTROB, HIC1, SLITRK4,
HSD3B7, CTXN1, PTPRS, UNC45B, ATP8B4, PAIP2, TRIM55, KIR3DX1, CALD1, GTF2A1, OR4D1, OAZ1, QPCT, PLA2G4E, RNF216, PTX4, ERF, CTTN, THBS3, FDPS, MAST4, LZTR1, MRPL53, MKRN3, DOC2A,
GALNT11, H2BC1, VCAN, ZKSCAN7, TULP1, CDK18, ADCY3, PAPPA2, CDH3, CUL7, DHX16, GJD4, GTPBP1, CD1B, NEURL4, IGFBP3, USP43, ENTR1, SRC, MIB1, BCR, SHROOM2, GABARAP, SEC24B, PSMA8,
CABIN1, MLXIP, EGLN2, ZRSR2P1, HCCS, UPF1, LPCAT3, CLCF1, CCDC88A, CCDC69, SMIM11, TSNAXIP1, HTR3E, ARPC1B, CWF19L2, ZAR1L, GFPT2, OSBPL6, CPT2, BCHE, LSS, PHRF1, SPATA13, COG3, MARCHF9,
BCDIN3D, ADGRF3, PCDHA6, HSP90AB1, MON2, FAT2, UBR5, VPS41, ATP8B2, ANKMY1, WBP1, ATAD5, SCLY

Gene list: CML-T1
disease: leukemia, T cell (Cell Line Ontology, CLO_0002527)
